T (T-box transcription factor T) (part 1 of 2)
Homo sapiens, UniBind robust binding sites

Method: ChIP-seq peaks with a well-placed motif match, within 1000 bases of a transcription start site; from most of the collection's experiments

Genes with a site, most supported first (4881):
ISG15, C1orf159, INTS11, CPTP, TMEM278, GNB1, GNB1-DT, MORN1, RER1, TTC34, LRRC47, ENSG00000289893, RPL22, NOL9, TAS1R1, PHF13, KLHL21, AL034417.4, RNU6-304P, PIK3CD-AS1, ENSG00000271264, UBE4B, PGD, PEX14, CIROZ,
TARDBP, MTHFR, VPS13D, CASP9, ENSG00000235084, ENSG00000237301, PLEKHM2, SPEN, SPEN-AS1, SZRD1, CROCCP2, ENSG00000186301, MFAP2, AL049569.1, SDHB, ARHGEF10L, UBR4, EMC1-AS1, SLC66A1, AKR7A2, ENSG00000158747, VWA5B1, MUL1, CDA, ECE1,
RAP1GAP, HSPG2, CDC42, ENSG00000285752, ZBTB40, ZNF436, ZNF436-AS1, Y_RNA, TCEA3, PNRC2, SRSF10, ENSG00000232298, ENSG00000288982, STMN1, MIR3917, CATSPER4, CEP85, UBXN11, LIN28A, ENSG00000289452, ARID1A, AL512408.1, ENSG00000290006, NUDC, TMEM222,
WASF2, FGR, IFI6, CHMP1AP1, PPP1R8, ENSG00000286433, PHACTR4, RCC1, GMEB1, YTHDF2, TMEM200B, MECR, LINC01756, LOC400748, PUM1, FABP3, ADGRB2, MIR4254, PTP4A2, LOC128031832, HDAC1, BSDC1, RBBP4, TSLIG1, S100PBP,
YARS1, RNF19B, AL513327.3, ZSCAN20, CSMD2-AS1, C1orf94, ZMYM4, NCDN, KIAA0319L, AGO1, AGO3, OSCP1, MRPS15, CSF3R, AC117945.1, LOC124904023, AKIRIN1, MYCL-AS1, ENSG00000228477, ZMPSTE24, ENSG00000259943, AC119677.1, LOC124904158, HIVEP3, FOXJ3,
HYI, HYI-AS1, IPO13, ENSG00000288573, SLC6A9, DMAP1, RNU5D-1, RPS8, AL592166.1, SNORD55, EIF2B3, TOE1, MUTYH, AKR1A1, PIK3R3, TSPAN1, RAD54L, NSUN4, MKNK1-AS1, EFCAB14, LINC01738, AL691459.1, RNU6-1026P, CC2D1B, AL513218.2,
ORC1, PRPF38A, TUT4, COA7, ZYG11A, NDC1, SSBP3, USP24, JUN, ENSG00000290013, AL592431.1, CYP2J2, L1TD1, USP1, MIR6068, ENSG00000228056, CACHD1, LINC01359, AL513493.1, SLC35D1, SERBP1, WLS, LRRC40, SRSF11, ANKRD13C,
ANKRD13C-DT, CTH, ZRANB2, ZRANB2-DT, AL513166.1, RABGGTB, SNORD45C, ASB17, AC092813.1, AC092813.2, ZZZ3, USP33, GIPC2, TTLL7, CTBS, ENSG00000284882, DNAI3, SYDE2, LINC01140, PKN2, PKN2-AS1, AL391497.1, HFM1, CDC7, TGFBR3,
MTF2, DR1, ENSG00000223745, FNBP1L, F3, ENSG00000288736, CNN3, LINC02607, AL683887.1, AGL, TRMT13, SASS6, DBT, ENSG00000230287, CDC14A, EXTL2, SLC30A7, AC104506.1, RPSAP19, OLFM3, STXBP3, WDR47, TAF13, AL356488.2, SCARNA2,
AL450468.2, STRIP1, LOC105378895, RBM15, RBM15-AS1, LAMTOR5-AS1, CYMP, WDR77, ATP5PB, INKA2-AS1, RSBN1, AL137856.1, DCLRE1B, AP4B1, HIPK1, HIPK1-AS1, AL591742.2, SYT6, DENND2C, CSDE1, VANGL1, ATP1A1, ATP1A1-AS1, AL136376.1, CD101,
SPAG17, LOC105378930, WARS2, WARS2-AS1, AL359915.1, LINC01780, ENSG00000249798, SEC22B, POLR3C, RNF115, LIX1L-AS1, RBM8A, ENSG00000280778, ENSG00000230832, RNVU1-8, RNVU1-21, MIR5087, H2BC21, CA14, AC242988.1, TARS2, MCL1, LOC107985203, CTSK, ARNT,
SETDB1, ANXA9, SEMA6C, ENSG00000289288, VPS72, PSMD4, THEM4, S100A10, AL450992.1, LCE1A, SPRR2D, SNAPIN, GATAD2B, LOC101928059, RPS27, UBAP2L, LTAP1, ATP8B2, ADAR, PMVK, AL451085.1, EFNA1, ENSG00000273088, FDPS, RAB25,
LMNA, MEX3A, TMEM79, SMG5, CRABP2, METTL25B, ISG20L2, ETV3, ENSG00000286073, FCRL6, VANGL2, AL121985.1, F11R, USF1, ENSG00000289121, PFDN2, NIT1, DEDD, UFC1, USP21, AL590714.1, B4GALT3, SDHC, DUSP12, ATF6,
ATF6-DT, RGS5, NUF2, LOC127814295, RXRG, LOC100420658, TADA1, LINC01363, POU2F1, ENSG00000272205, CD247, AL359962.3, Z99943.1, ENSG00000250762, MPC2, DCAF6, SCYL3, KIFAP3, NTMT2, METTL13, Z97198.1, PRDX6, PRDX6-AS1, DARS2, CENPL,
RABGAP1L, MRPS14, ENSG00000260990, RASAL2, RASAL2-AS1, ABL2, SOAT1, ENSG00000227141, ENSG00000229407, TOR1AIP1, AL353708.3, LHX4, STX6, ENSG00000228918, DHX9, ENSG00000287808, EDEM3, RNF2, SWT1, TRMT1L, ENSG00000238108, RGS2-AS1, RO60, UCHL5, CDC73,
DENND1B, AC104461.1, ASCL5, TMEM9, TNNT2, NAV1, UBE2T, ACTG1P25, ENSG00000291234, KLHL12, RNU6-487P, PRELP, MDM4, AL512306.3, SLC60A1, ELK4, EIF2D, DYRK3, DYRK3-AS1, PFKFB2, YOD1, CD55, AL606753.2, ENSG00000287046, ENSG00000225712,
G0S2, ENSG00000203706, HHAT, RNU5A-8P, RCOR3, LINC00467, ENSG00000287033, NEK2, NEK2-DT, PPP2R5A, LINC02608, RPL23AP18, PACC1, ATF3, FLVCR1, FLVCR1-DT, ESRRG, LINC02869, LYPLAL1, LYPLAL1-DT, IARS2, DUSP10, HHIPL2, BROX, AIDA,
FAM177B, DISP1, NDUFB1P2, RNU6-1248P, FBXO28, NVL, TMEM63A, LEFTY1, PYCR2, ENSG00000255835, MIXL1, LIN9, CDC42BPA, ZNF678, LINC02809, GUK1, RNA5SP18, RN7SKP276, NUP133, ENSG00000223635, TRIM67, TRIM67-AS1, ENSG00000229228, RPS7P3, RNU4-77P,
AL122008.1, ENSG00000228044, RBM34, ENSG00000289114, B3GALNT2, NID1, ERO1B, RYR2, LINC01139, AL359551.1, CHRM3, ZBTB18, ENSG00000289055, AL590483.4, COX20, BX323046.2, DRC8, ENSG00000272195, KIF26B-AS1, AHCTF1, SH3BP5L, MIR3124, WDR37, IDI1, LINC02669,
AKR1C8, TASOR2, FBH1, ANKRD16, PRKCQ, PRKCQ-AS1, ENSG00000230121, GATA3-AS1, AL390294.1, SFTA1P, LOC105376412, CAMK1D, ENSG00000289395, RNU6ATAC39P, PHYH, SEPHS1, ENSG00000289585, AL157392.4, SUV39H2, ENSG00000272853, DCLRE1C, FAM171A1, TRDMT1, ENSG00000234961, HACD1,
SKIDA1, AL358780.1, MLLT10, COMMD3, COMMD3-BMI1, AL158211.3, C10orf67, C10orf67-AS1, KIAA1217, ENSG00000289188, ENSG00000285859, PRTFDC1, AL512598.1, GPR158-AS1, RAB18, MKX, ODAD2, ENSG00000282996, WAC, ENSG00000254635, BAMBI, ENSG00000232624, SVIL, ZNF438, LOC124906892,
ENSG00000289412, ARHGAP12, EPC1, EPC1-AS1, ENSG00000233825, CCDC7, ENSG00000286409, ITGB1, ITGB1-DT, AL121748.1, ENSG00000213724, CREM, AL392046.1, ZNF25, ZNF25-DT, ZNF33A, ZNF33B, LOC105378268, LINC01264, RASGEF1A, TMEM72, MARCHF8, ZFAND4, NCOA4, ENSG00000289299,
ZNF488, AC068898.1, ENSG00000236208, DRGX, DKK1, PRKG1-AS1, IPMK, ENSG00000233643, ARID5B, JMJD1C, LOC124902439, LRRTM3, ENSG00000289325, RPL7AP51, SIRT1, SLC25A16, TET1, DDX50, KIFBP, HK1, COL13A1, NODAL, UNC5B-AS1, DDIT4, DDIT4-AS1,
AC091769.2, CFAP70, ANXA7, AL596247.1, ADK, NDUFA8P1, DUSP13B, VDAC2, COMTD1, ENSG00000279814, POLR3A, CCSER2, ENSG00000270874, SHLD2, GLUD1, AL157400.3, HECTD2-AS1, CPEB3, KIF11, PLCE1, NOC3L, TBC1D12, ENSG00000234026, TCTN3, CC2D2B,
ENTPD1-AS1, ZNF518A, AC021037.1, LCOR, LOC112268065, ARHGAP19, ARHGAP19-SLIT1, MMS19, UBTD1, MORN4, SFRP5, SCD, ENSG00000231188, OLMALINC, ENSG00000289301, MRPL43, TWNK, LINC03191, BTRC, FGF8, HPS6, LDB1, PPRC1, NOLC1, NFKB2,
FBXL15, CUEDC2, SUFU, ENSG00000166272, CNNM2, LOC107984265, NT5C2, SH3PXD2A, SFR1, GSTO1, ITPRIP, CFAP58, ADD3, ADD3-AS1, SHOC2, BBIP1, AL136119.1, LOC107984273, PDZD8, ENSG00000258114, AL513324.1, PRLHR, GRK5-AS1, TIAL1, FGFR2,
NSMCE4A, CUZD1, FAM24B-CUZD1, IKZF5, ACADSB, AL160290.1, EEF1AKMT2, ENSG00000258539, ABRAXAS2, AL731577.1, EDRF1, EDRF1-DT, AL158835.2, DHX32, ADAM12, AL589787.2, DOCK1, FOXI2, ENSG00000279725, PTPRE, LRRC27, STK32C, AL592071.1, MTG1, AC136475.5,
PTDSS2, TSPAN4, TSSC4, AC108448.1, ART5, RRM1, OR52L2P, CAVIN3, APBB1, OR2D2, AC027804.1, STK33, DENND2B, SCUBE2, MIR5691, DENND5A, TMEM41B, ZNF143, ZNF143-AS1, WEE1, ENSG00000289518, LINC02709, SBF2-AS1, AC011092.3, RNF141,
IRAG1-AS1, ZBED5, ZBED5-AS1, USP47, AC124276.1, BTBD10, AC021269.3, PSMA1, ENSG00000256206, LINC02751, ENSG00000254789, LINC02682, SOX6, KCNC1, TSG101, ENSG00000289499, E2F8, NAV2, SVIP, AC006299.1, CCDC34, TCP11L1, ABTB2, ELF5, LDLRAD3,
COMMD9, RAG1, TRAF6, ENSG00000280331, LRRC4C, AC090138.1, ENSG00000242729, LINC01499, API5, TTC17, AC087276.2, HSD17B12, ACCS, AC010768.4, TP53I11, PEX16, PHF21A, MDK, AMBRA1, CKAP5, LRP4-AS1, CSTPP1, AC090589.2, MADD, OR4S1,
OR5M5P, SLC43A1, TIMM10, SERPING1, YPEL4, OR5A2, STX3, CCDC86, AP000777.2, TKFC, DDB1, SAXO4, LRRC10B, MIR4488, FADS2, FADS1, AP001363.2, AHNAK, B3GAT3, UBXN1, CHRM1-AS1, ATL3, RNU6-1306P, RCOR2, PRDX5,
TRMT112, NRXN2, PPP2R5B, GPHA2, CDC42EP2, LOC105369344, SLC25A45, EHBP1L1, ENSG00000289339, ENSG00000290026, MAP3K11, KAT5, AP001266.1, SF3B2, PACS1, AP001107.3, ENSG00000289560, RIN1, SLC29A2, PC, CLCF1, ENSG00000256514, AP003419.3, RAD9A, AIP,
ENSG00000231793, NUDT8, FGF19, FGF4, AP000879.2, DHCR7, DHCR7-DT, CLPB, LOC105369376, ENSG00000256007, ARAP1, FCHSD2, RAB6A, AP002770.1, C2CD3, PPME1, KCNE3, ARRB1, DGAT2, DGAT2-DT, UVRAG, ENSG00000255507, THAP12, GVQW3, AP003119.1,
TSKU, AQP11, INTS4, KCTD14, LOC124902723, USP35, KCTD21, AP006295.1, AP002802.1, PRCP, RAB30, RAB30-DT, DLG2, PICALM, ENSG00000254699, TMEM135, ENSG00000254582, RAB38, MIR3166, CTSC, LOC101929174, AMOTL1, AP002383.2, ENSG00000245552, FAM76B,
CEP57, CCDC82, JRKL, YAP1, YAP1-DT, DYNC2H1, GUCY1A2, DDX10, RDX, NCAM1, ENSG00000227487, ZW10, REXO2, CADM1, AP003174.1, ENSG00000256717, ENSG00000279771, ENSG00000235910, PAFAH1B2, ENSG00000254678, SIDT2, ENSG00000279586, AP001267.2, TMEM25, TTC36-AS1,
ENSG00000255239, DDX6, CXCR5, AP004609.1, CENATAC, ENSG00000255121, HYOU1, DPAGT1, ENSG00000289124, HINFP, ENSG00000263873, AP001360.3, OAF, TLCD5, ARHGEF12, GRIK4, LOC101929227, JHY, ENSG00000290080, VWA5A, OR10D1P, FYRD1, SPA17, SIAE, ROBO4,
EI24, STT3A, ENSG00000149557, AP001893.3, DCPS, TIRAP-AS1, ENSG00000289936, ENSG00000288975, FLI1, KCNJ5-AS1, PRDM10, PRDM10-DT, APLP2, ZBTB44, SNX19, AP002856.2, ENSG00000279711, LINC02730, VPS26B, NCAPD3, ACAD8, THYN1, GLB1L3, ENSG00000289399, WNK1,
RAD52, ERC1, AC004803.1, WNT5B, ADIPOR2, ENSG00000271500, DCP1B, AC005342.1, ENSG00000151067, TSPAN9, DYRK4, GALNT8, GAU1, VWF, PLEKHG6, SCNN1A, LTBR, PTMS, USP5, LRRC23, ENSG00000111671, RPL13P5, C12orf57, RNU7-1, U47924.2,
PTPN6, NANOG, RPS20P29, FOXJ2, LOC105369728, ENSG00000291107, KLRD1, MAGOHB, ETV6, CREBL2, RNA5SP353, ATF7IP, ENSG00000244573, ENSG00000290040, H4C16, ARHGDIB, MGST1, PSMC1P9, AEBP2, ENSG00000250166, C2CD5, LINC02955, LMNTD1, AC022509.4, ITPR2,
STK38L, MRPS35, ENSG00000256377, FAR2-AS1, IPO8, AC012673.1, LINC00941, CAPRIN2, TSPAN11, ETFBKMT, RPLP2P4, RESF1, ENSG00000255760, YARS2, AC087588.3, ALG10B, CPNE8, ENSG00000257718, KIF21A, ENSG00000273015, SCAF11, ENSG00000289046, SLC38A1, SLC38A2, AC025031.4,
RPAP3, ENSG00000257433, RAPGEF3, SLC48A1, CCDC184, ADCY6, ADCY6-DT, DDX23, WNT1, RHEBL1, ENSG00000291295, RACGAP1, ATF1, SLC11A2, TFCP2, TAMALIN, NR4A1, ENSG00000257137, LINC00592, AC121757.1, KRT8, KRT18, EIF4B, TNS2, ESPL1,
AAAS, PCBP2, MAP3K12, ATF7, ATF7-NPFF, CALCOCO1, HOXC6, AC023794.5, ENSG00000289854, ZNF385A, OR10AE3P, TMT1B, BLOC1S1, ENSG00000258311, DNAJC14, TMEM198B, MYL6B, ENSG00000144785, CNPY2, SPRYD4, PTGES3, NACA, HSD17B6, R3HDM2, R3HDM2-DT,
LOC124902947, DDIT3, LOC128125814, DCTN2, CDK4, TSFM, CTDSP2, AC108721.2, USP15, MIR6125, MIRLET7I, LINC01465, MIRLET7IHG, AC048341.2, RPL32P26, PPM1H, RXYLT1, KICS2, ENSG00000243024, RNU5A-7P, XPOT, RASSF3, RASSF3-AS1, RNA5SP362, TMBIM4,
ENSG00000228144, GRIP1, LINC02408, LINC01479, ENSG00000251301, NUP107, LOC100507250, MDM2, CPSF6, RAB3IP, RAB3IP-DT, MYRFL, CNOT2, PRANCR, ATXN7L3B, AC025257.1, PHLDA1, ENSG00000257839, NAP1L1, LNCOG, ZDHHC17, SYT1, PPP1R12A, PPP1R12A-AS1, ACSS3,
METTL25, CCDC59, AC090679.2, ALX1, LOC100129589, TMTC3, CEP290, KITLG, ENSG00000252850, LOC105369885, AC024909.1, DUSP6, AC010201.3, LINC01619, EEA1, PLXNC1, NR2C1, SNRPF, SNRPF-DT, ENSG00000287454, CDK17, RN7SKP11, NEDD1, ENSG00000276398, ENSG00000278802,
AC016152.1, APAF1, IKBIP, LOC101928937, MYBPC1, NUP37, PARPBP, ENSG00000283052, ASCL1, C12orf42, GLT8D2, CHST11, ENSG00000279176, NUAK1, TCP11L2, POLR3B, RFX4, WSCD2, SART3, ALKBH2, AC007570.1, MVK, MMAB, GIT2, ANKRD13A,
C12orf76, VPS29, RAD9B, ENSG00000278993, TCTN1, HVCN1, VHRT, SH2B3, ATXN2, ERP29, ENSG00000257658, AC009731.1, ENSG00000257359, AC131159.1, VSIG10, SRRM4, HSPB8, BICDL1, SIRT4, COX6A1, ENSG00000111780, TRIAP1, GATC, SPPL3, ENSG00000286493,
C12orf43, RNF34, KDM2B, ENSG00000256742, AC084018.1, AC084018.2, RSRC2, KNTC1, DENR, DDX55, TCTN2, UBC, MIR5188, DHX37, BRI3BP, TMEM132B, ENSG00000256128, GLT1D1, LINC02418, AC055717.2, FZD10, FZD10-AS1, STX2, AC092850.2, SFSWAP,
AC137590.2, EP400P1, ENSG00000280150, PXMP2, POLE, ENSG00000256632, ANKLE2, CHFR, ENSG00000236617, ZNF891, ZNF10, ENSG00000256825, ZMYM5, AL355001.2, IFT88, LOC105370103, SKA3, MRPL57, MIPEPP3, LOC101928764, SACS, TNFRSF19, MIPEP, PCOTH, PARP4,
ATP12A, CPAP, RNU6-78P, LOC105370122, LNX2, ENSG00000186184, PAN3, ENSG00000261485, ENSG00000279499, KATNAL1, USPL1, HMGB1, HSPH1, B3GLCT, N4BP2L2, ENSG00000226968, RFC3, DCLK1, CCDC169, CCDC169-SOHLH2, SPART-AS1, SPART, PROSER1, NHLRC3, COG6,
ENSG00000215483, ENSG00000230710, FOXO1, SLC25A15, WBP4, MTRF1, ENSG00000229928, ERICH6B, RN7SL288P, RUBCNL, ENSG00000205105, SUCLA2, NUDT15, CDADC1, ENSG00000288743, CAB39L, SETDB2, RNASEH2B, ENSG00000233672, WDFY2, ENSG00000279677, NEK3, VPS36, SUGT1, SUGT1-DT,
PCDH8, ENSG00000288768, RNU7-88P, MIR548X2, KLF12, CLN5, ENSG00000283208, EDNRB, OBI1-AS1, CCT5P2, RBM26, RBM26-AS1, LINC00382, AL137781.1, SPRY2, CLDN10, DOCK9, UBAC2, UBAC2-AS1, ENSG00000290577, CLYBL, CLYBL-AS2, AL137139.2, ZIC5, AL355338.1,
FGF14-IT1, FGF14-AS2, DAOA, ENSG00000272274, ABHD13, LIG4, MYO16, LOC101927712, ING1, ARHGEF7, AL353704.1, SALL4P4, LINC00354, F10-AS2, ADPRHL1, ENSG00000258810, NDRG2, ARHGEF40, SALL2, TRAV5, TRAV6, DAD1, MRPL52, MMP14, LRP10,
PRMT5, PRMT5-DT, ACIN1, THTPA, JPH4, CARMIL3, IRF9, TM9SF1, ENSG00000288820, RABGGTA, AL096870.6, AL096870.8, NFATC4, GZMH, ENSG00000258107, SCFD1, AP4S1, STRN3, HECTD1, EGLN3, SRP54, ENSG00000258704, ENSG00000151327, RALGAPA1, BRMS1L,
AL162311.3, SLC25A21, SLC25A21-AS1, PNN, PNN-AS1, MIA2, MIA2-AS1, ENSG00000258406, KLHL28, TOGARAM1, MIS18BP1, MDGA2, ARF6, ENSG00000214900, VCPKMT, TRIM9, TXNDC16, GPR137C, CGRRF1, SAMD4A, SOCS4, WDHD1, MAPK1IP1L, AL161757.2, OTX2,
OTX2-AS1, AP5M1, EXOC5, NAA30, ARID4A, PSMA3-AS1, ENSG00000239510, PCNX4, PCNX4-DT, DHRS7, HIF1A, ENSG00000258777, ENSG00000186369, AL390816.2, ZBTB25, ZBTB1, PLEKHG3, SPTB, ENSG00000288779, FNTB, MAX, FUT8, ENSG00000276116, GPHN, PALS1,
ARG2, ENSG00000271697, ENSG00000258477, ZFP36L1, ACTN1, ACTN1-DT, DCAF5, EXD2, SLC39A9, ERH, RPL24P3, SRSF5, COX16, TTC9, TTC9-DT, ENSG00000259115, SIPA1L1, MIR7843, RBM25, RIOX1, ACOT6, MIDEAS, AF111167.1, ENSG00000289340, FLVCR2,
CEP128, STON2, LINC02309, FOXN3-AS2, ENSG00000258935, DGLUCY, GPR68, ATXN3, MIR3173, ENSG00000258615, AK7, PAPOLA, ENSG00000260806, AL137786.3, ENSG00000235785, BCL11B, CCDC85C, AL160313.1, YY1, RN7SKP92, MIR323A, MIR329-1, MIR329-2, MIR758, MIR1197,
LOC124903387, AL118558.3, ENSG00000289482, HSP90AA1, WDR20, ZNF839, RCOR1, EIF5, ENSG00000291313, BAG5, COA8, ENSG00000256500, ATP5MJ, KIF26A, ENSG00000258748, ENSG00000289840, LINC02280, ZBTB42, CRIP2, SNRPN, SNORD116-29, LINC02248, GABRB3, RYR3-DT, AVEN,
NOP10, NUTM1, ENSG00000280396, ENSG00000259280, LINC01852, SPRED1, AC020658.3, ENSG00000279409, KNL1, INO80, TYRO3, ENSG00000259838, LOC105370791, MGA, TMEM87A, GANC, ZNF106, HAUS2, LRRC57, ENSG00000285942, TP53BP1, WDR76, BLOC1S6, ENSG00000260170, AC090527.3,
SEMA6D, LOC124900354, DUT, DUT-AS1, FBN1, FBN1-DT, GALK2, MIR4716, DTWD1, FAM227B, AP4E1, ENSG00000273674, AC073964.1, MAPK6, LEO1, ATOSA, ENSG00000287500, RAB27A, AC018926.2, DNAAF4, DNAAF4-CCPG1, PRTG, NEDD4, RFX7, ALDH1A2,
ENSG00000259285, AC084781.1, MINDY2, MINDY2-DT, RNF111, DDX18P2, FOXB1, ENSG00000289162, AC009654.1, ENSG00000240163, ENSG00000259466, TLN2, TLN2-AS2, HERC1, SNX1, CIAO2A, TRIP4, ZNF609, CILP, DENND4A, TIPIN, MAP2K1, SNAPC5, SMAD6, ENSG00000259347,
SMAD3, C15orf61, IQCH-AS1, MAP2K5, EWSAT1, GLCE, ENSG00000245750, TLE3, LINC02205, THSD4, CT62, NR2E3, BBS4, HIGD2B, LOXL1, STRA6, PPIAP46, ENSG00000261821, EDC3, COX5A, NEIL1, ENSG00000275645, PTPN9, SNUPN, ENSG00000260235,
FBXO22, TMEM266, SCAPER, HMG20A, PEAK1, LOC101929457, CIB2, IREB2, CHRNB4, MORF4L1, CEMIP, MEX3B, BNC1, PDE8A, AC103871.1, MFGE8, MESP1, ENSG00000259441, MESP2, AP3S2, ZNF710-AS1, U7, LOC105370969, VPS33B, VPS33B-DT,
AC068831.6, ENSG00000284946, ENSG00000258540, ENSG00000260661, FAM174B, CHD2, MIR3175, RGMA, ENSG00000288991, AC108457.1, ENSG00000258754, AC103996.2, LETR1, ENSG00000285700, AC012409.1, AC015722.1, LINC02351, FAM169BP, LUNAR1, TTC23-AS1, ENSG00000259341, LINS1, ASB7, SNRPA1, SNRPA1-DT,
ENSG00000278995, MPG, METTL26, RHOT2, CHTF18, AC009041.4, UQCC4, HAGH, FAHD1, NDUFB10, MLST8, ABCA3, ABCA17P, ENSG00000215154, LOC652276, KREMEN2, PAQR4, AC004233.3, GREP1, MMP25, ZSCAN10, TIGD7, ZNF75A, SLX4, LINC01569,
MGRN1, NAGPA-AS1, ALG1, AC007223.1, ENSG00000287340, ENSG00000283584, ENSG00000140650, TMEM186, HAPSTR1, AC087190.1, ATF7IP2, AC009121.4, ZC3H7A, AC010654.1, GSPT1, AC109597.2, CPPED1, AC003009.1, RPS15A, ARL6IP1, ENSG00000260342, TMC5, KNOP1, IQCK, EEF2K,
POLR3E, SMG1P1, RRN3P3, ENSG00000291060, USP31, UBFD1, EARS2, PLK1, ENSG00000279202, CACNG3, RBBP6, LCMT1-AS2, KDM8, IL4R, AC106739.1, CLN3, ENSG00000261832, RABEP2, MAZ, AC009133.4, AC009133.2, HIRIP3, INO80E, LOC112694756, ALDOA,
AC093512.1, TBX6, SEPHS2, ITGAL, ZNF764, ZNF688, AC002310.2, SRCAP, SRCAP-AS1, MIR762HG, MIR4519, CTF1, AC135048.2, FBXL19, FBXL19-AS1, ORAI3, ENSG00000261487, HSD3B7, ZNF668, ZNF646, ZNF843, SHCBP1, LINC02192, LONP2, SIAH1,
LOC105371240, ZNF423, NKD1, AC007728.3, LINC02128, LOC102723323, RN7SKP142, ENSG00000260057, TOX3, CHD9, AKTIP, AC007491.1, ENSG00000245694, MMP2, ENSG00000205361, ENSG00000291095, CIAPIN1, COQ9, DOK4, KIFC3, LOC388282, RNU6-20P, MMP15, CFAP20, ENSG00000260927,
GINS3, AC009118.2, NDRG4, GOT2, ENSG00000245768, AC040174.1, AC009055.2, BEAN1, PDP2, CBFB, PHAF1, B3GNT9, ZDHHC1, ATP6V0D1, ATP6V0D1-DT, RIPOR1, CENPT, PSKH1, SLC12A4, PLA2G15, SMPD3, AC099521.3, ENSG00000241334, HAS3, CMTR2,
LOC102723786, ENSG00000261348, CHST4, AP1G1, ATXN1L, IST1, DHODH, ZFHX3-AS1, LINC01572, LOHAN2, ZFHX3, GLG1, WDR59, CTRB1, GCSH, ENSG00000260643, ENSG00000284512, ENSG00000279681, LOC101928417, CEDORA, OSGIN1, NECAB2, SLC38A8, MBTPS1, ENSG00000260018,
FOXC2, AC093519.2, FBXO31, MAP1LC3B, BANP, AC138028.3, ENSG00000287351, SPIRE2, MC1R, DRC4, INPP5K, PITPNA-AS1, AC099684.3, DPH1, HIC1, ENSG00000279340, SGSM2, TSR1, ENSG00000289388, MNT, METTL16, TRPV3, HASPIN, ZZEF1, CYB5D2,
RN7SL774P, UBE2G1, PELP1, PELP1-DT, RPS12P29, ARRB2, GLTPD2, MINK1, CAMTA2, AC004771.3, ZNF594, ZNF594-DT, DHX33, ENSG00000262099, SMIM48, SLC13A5, XAF1, DVL2, PLSCR3, CHRNB1, ZBTB4, ENSG00000181222, MPDU1, MPDU1-AS1, SHBG,
SAT2, WRAP53, TP53, ENSG00000288748, ENSG00000288929, NAA38, RNF227, KCNAB3, ENSG00000262730, ENSG00000288993, PER1, VAMP2, ARHGEF15, ODF4, RPL26, ENSG00000263809, ENSG00000288750, NDEL1, ENSG00000244604, CFAP52, STX8, RCVRN, TMEM220, TMEM220-AS1, ENSG00000285220,
AC005548.1, MYOCD, HS3ST3A1, COX10, COX10-DT, ENSG00000230647, PMP22, AC005703.2, TEKT3, TTC19, ZSWIM7, CENPV, FLCN, ENSG00000264187, PEMT, AC020558.1, ENSG00000274836, GID4, ATPAF2, LLGL1, MFAP4, LOC105371574, AC004448.1, ALDH3A2, AKAP10,
TMEM11, TMEM11-DT, AC068418.1, WSB1, MIR4522, LINC03146, PYY2, TMEM97, TNFAIP1, IFT20, RSKR, AC005726.1, PROCA1, TLCD1, AC010761.6, NEK8, FAM222B, ENSG00000264138, ERAL1, FLOT2, AC024267.6, PIPOX, MYO18A, TP53I13, ABHD15,
ENSG00000290082, AC104564.4, NSRP1, AC104984.2, hsa-mir-423, MIR423, MIR3184, CPD, NF1, MIR4733HG, MIR4733, RN7SL79P, RAB11FIP4, RHOT1, LNCMB1, PSMD11, RFFL, Vault, RAD51D, NLE1, AP2B1, AC006441.4, FBXL20, AC005288.1, MED1,
PPP1R1B, PGAP3, ERBB2, ORMDL3, LRRC3C, AC090844.2, ENSG00000279199, MSL1, RAPGEFL1, WIPF2, IGFBP4, SMARCE1, AC073508.3, KRTAP4-1, EIF1, ACLY, CNP, RAB5C, ENSG00000267261, STAT5B, STAT3, COASY, MLX, PTGES3L-AARSD1, RUNDC1,
PTGES3L, BRCA1, NBR2, LINC00910, ENSG00000288909, RNU6-1137P, DHX8, ETV4, SOST, G6PC3, GRN, FZD2, CCDC43, ENSG00000279879, HEXIM1, AC142472.1, HEXIM2, ENSG00000224505, HEXIM2-AS2, ENSG00000233483, ENSG00000267278, RPRML, ENSG00000291209, ENSG00000262879, KPNB1,
KPNB1-DT, SCRN2, AC018521.4, ENSG00000289599, NFE2L1, NFE2L1-DT, CBX1, HOXB1, HOXB5, AC091179.1, LOC124904116, IGF2BP1, AC091133.3, ENSG00000251461, ABI3, GNGT2, PHB1, NXPH3, SPOP, SLC35B1, AC015795.1, AC027801.3, ENSG00000250282, PPP1R9B, AC005920.1,
AC005920.3, NME2, TMEM100, PCTP, DGKE, C17orf67, MSI2, MRPS23, AC015813.4, VEZF1, ENSG00000280233, SRSF1, ENSG00000266086, ENSG00000279069, ENSG00000229590, RNF43, ENSG00000285897, TRIM37, LOC124904039, DHX40, CLTC, AC091271.1, MIR21, LOC100996660, AC025048.7,
USP32, PPM1D, RN7SL448P, MED13, ENSG00000289293, MARCHF10-AS1, CYB561, STRADA, DDX5, CEP95, RGS9, AXIN2, HELZ, ENSG00000266473, AC007448.5, PITPNC1, SLC16A6, ARSG, WIPI1, FAM20A, KCNJ16, ENSG00000228639, LINC01152, ENSG00000227036, SLC39A11,
CPSF4L, CDC42EP4, AC103809.1, GPRC5C, ENSG00000264659, MRPL58, NT5C, ENSG00000279035, JPT1, NUP85, GRB2, ENSG00000265342, MIR3678, LLGL2, SMIM5, FBF1, PRPSAP1, AANAT, UBE2O, MXRA7, AC005837.4, MFSD11, SRSF2, LOC105371899, ENSG00000280122,
MIR4316, ENSG00000267506, TMC6, SYNGR2, TK1, AFMID, BIRC5, ENSG00000267737, C1QTNF1-AS1, SLC26A11, SGSH, AC120024.1, LOC124904076, AC110285.5, ENSG00000279692, ACTG1, ENSG00000289182, NPLOC4, TSPAN10, CCDC137, OXLD1, AC139530.1, ENSG00000262660, MRPL12, MAFG,
MAFG-AS1, MILIP, LRRC45, CENPX, FASN, CYBC1, AC132938.6, USP14, ENSG00000176912, ENSG00000264189, MYL12A, AP005329.3, TGIF1, GAPLINC, ENSG00000262001, ENSG00000266153, TMEM200C, LOC121725015, AP001021.3, AP005202.1, ARHGAP28, ENSG00000266441, LAMA1, AP000864.1, RALBP1,
AP006219.3, AFG3L2, CEP76, PSMG2, AP002439.1, LDLRAD4, RNMT, MIMS1, AP005121.2, ESCO1, GATA6-AS1, GATA6, RNU6-702P, AC011731.1, OSBPL1A, AC104961.1, ZNF521, CDH2, ENSG00000286605, DSG2, AC021549.1, RNF125, ENSG00000263917, RNF138, ENSG00000265008,
MAPRE2, INO80C, ENSG00000267140, ENSG00000289891, ELP2, SLC39A6, ENSG00000288917, TPGS2, KIAA1328, LOC124904288, SYT4, SETBP1-DT, SIGLEC15, ATP5F1A, CTIF, ENSG00000278983, SMAD7, DYM, MYO5B, MBD1, CXXC1, MBD2, TCF4, WDR7, TXNL1,
NEDD4L, AC105105.3, ALPK2, CDH20, AC090409.1, KDSR, KDSR-DT, SERPINB8, LOC105372165, ENSG00000263958, TIMM21, FBXO15, ENSG00000264116, LOC107985177, LINC01893, PLPP2, C2CD4C, TPGS1, ENSG00000266933, MED16, RNU6-9, ARID3A, TMEM259, RNU6-2, ENSG00000279488,
REXO1, ADAT3, SCAMP4, CSNK1G2, MKNK2, AP3D1, PEAK3, SPPL2B, LSM7, GADD45B, SLC39A3, ENSG00000267001, ENSG00000288906, TLE6, TLE2, DOHH, FZR1, NMRK2, DAPK3, EBI3, CHAF1A, PTPRS, SAFB2, SAFB, RPL36,
HSD11B1L, MICOS13, CATSPERD, LONP1, ENSG00000289543, GTF2F1, ENSG00000214347, MIR6790, SLC25A23, TUBB4A, PNPLA6, ENSG00000268614, TIMM44, AC010336.8, CD320, ENSG00000167774, RPS28, NDUFA7, ADAMTS10, NFILZ, ZNF562, ENSG00000196605, SHFL, ICAM4, ICAM5,
ICAM4-AS1, RAVER1, AC114271.1, CDC37, MIR1181, ILF3, ILF3-DT, QTRT1, TMED1, C19orf38, YIPF2, TIMM29, LDLR, KANK2, RAB3D, TMEM205, CCDC159, PLPPR2, EPOR, ZNF627, WDR83OS, ENSG00000269590, FBXW9, TRIR, DNASE2,
AC020934.2, DAND5, TRMT1, IER2, CACNA1A, YJU2B, C19orf53, AC008686.1, ZSWIM4, RFX1, AC022098.4, IL27RA, AC022098.2, ASF1B, ADGRL1-AS1, ENSG00000267147, HACL2, ENSG00000268564, NOTCH3, CYP4F22, RAB8A, FAM32A, USE1, NR2F6, MRPL34,
PGLS, PGLS-DT, UNC13A, MAP1S, IFI30, LSM4, ISYNA1, KLHL26, SUGP2, SLC25A42, SUGP1, MAU2, GATAD2A, LPAR2, ATP13A1, ENSG00000266904, ZNF56P, ENSG00000269107, ENSG00000283201, AC092329.4, DPY19L3, DPY19L3-DT, NUDT19, ENSG00000267475, KCTD15,
UBA2, LOC124904695, ZNF181, AC020910.5, ZNF30, ENSG00000270876, AC002128.2, ENSG00000288731, ENSG00000289246, RBM42, IGFLR1, ZFP14, ZNF566, ZNF566-AS1, ZNF382, ZNF567, ENSG00000225975, ZNF790, ZNF345, ENSG00000291239, ZNF793, ZNF793-AS1, SIPA1L3, WDR87, AC011479.3,
DPF1, C19orf33, MAP4K1-AS1, PLEKHG2, DLL3, PSMC4, ZNF780A, AC005614.1, ENSG00000269749, BLVRB, SPTBN4, NUMBL, TMEM91, ENSG00000255730, DMAC2, GSK3A, ENSG00000279539, PAFAH1B3, PRR19, MEGF8, ZNF576, IRGQ, SRRM5, AC006213.2, ENSG00000267191,
ZNF230, ZNF230-DT, ZNF223, ZNF224, ZNF234, ENSG00000289428, ENSG00000267173, ZNF285, ZNF180, MIR4531, NECTIN2, ZNF296, GEMIN7, EXOC3L2, CKM, ENSG00000279407, SIX5, IGFL4, HIF3A, CALM3, PPP5D1P, GNG8, DACT3, DACT3-AS1, ARHGAP35,
MIR3190, MIR3191, DHX34, ENSG00000288827, NAPA, NOP53, SELENOW, TPRX1, LIG1, ZSWIM9, GRWD1, SPHK2, AC022154.1, CA11, NTN5, PPP1R15A, NTF4, ENSG00000283663, SNRNP70, LIN7B, AC011450.1, RPL13A, RPS11, RRAS, AP2A1
